Phenotype: larval VO2 motor neuron of metathoracic neuromere
Species: Drosophila melanogaster
Database: FlyBase phenotype annotations (phenotypic class, or the anatomical structure affected)
Description: Larval VO2 motor neuron with its soma in the metathoracic neuromere. It crosses the segment boundary and innervates musculature in the abdominal 1 segment. It forms type Ib synapses to a muscle cell of abdominal 1 ventral oblique muscle 2.
Identifier: FBbt:00002200
Synonyms: metathoracic MN14-Ib; metathoracic RP1 MN; metathoracic VO2 MN; T3 MN14-Ib; T3 RP1 MN; T3 VO2 MN
Parent terms: is a metathoracic neuron; is a larval A1-7-innervating VO2 motor neuron

Genes whose perturbation gives this phenotype (1):
- Sema2a (Semaphorin 2a): Sema2a<hs.Tl> PMID:7758117
